positive regulation of protein polyubiquitination
Gallus gallus, Gene Ontology annotations

Any process that activates or increases the frequency, rate or extent of protein polyubiquitination.

Identifier: GO:1902916
Synonyms: positive regulation of protein polyubiquitinylation; positive regulation of protein polyubiquitylation; up regulation of protein polyubiquitination; up regulation of protein polyubiquitinylation; up regulation of protein polyubiquitylation; up-regulation of protein polyubiquitination
Parent terms: is a positive regulation of protein ubiquitination; is a regulation of protein polyubiquitination
Regulates: positively regulates protein polyubiquitination
Child terms with annotated genes: positive regulation of protein K63-linked ubiquitination (3); positive regulation of protein linear polyubiquitination (2)
Aspect: biological process
Evidence codes: IEA electronic annotation

Genes annotated directly (1):
- SPSB4 (splA/ryanodine receptor domain and SOCS box containing 4): involved in, IEA

Further genes annotated to more specific terms (5):
CUL3, PARK2, PTPN22, KCTD10, BIRC8
